Organism: Homo sapiens
Source: miEAA, GO Annotations indirect mature

microRNAs (201):
hsa-let-7a-5p, hsa-let-7b-5p, hsa-let-7c-5p, hsa-let-7d-5p, hsa-let-7e-5p, hsa-let-7f-5p, hsa-let-7g-5p, hsa-let-7i-5p, hsa-miR-1207-5p, hsa-miR-122-5p, hsa-miR-1227-3p, hsa-miR-1251-3p, hsa-miR-1252-3p, hsa-miR-126-3p, hsa-miR-1273h-5p, hsa-miR-1277-5p, hsa-miR-1293, hsa-miR-130b-5p, hsa-miR-142-5p, hsa-miR-149-3p, hsa-miR-150-5p, hsa-miR-155-5p, hsa-miR-1587, hsa-miR-16-5p, hsa-miR-183-5p,
hsa-miR-186-3p, hsa-miR-190a-3p, hsa-miR-1976, hsa-miR-19a-3p, hsa-miR-19b-3p, hsa-miR-202-3p, hsa-miR-21-5p, hsa-miR-2113, hsa-miR-214-3p, hsa-miR-218-5p, hsa-miR-221-3p, hsa-miR-23a-5p, hsa-miR-23b-5p, hsa-miR-26a-5p, hsa-miR-26b-5p, hsa-miR-296-3p, hsa-miR-29b-1-5p, hsa-miR-29b-2-5p, hsa-miR-29b-3p, hsa-miR-29c-3p, hsa-miR-3065-5p, hsa-miR-30a-5p, hsa-miR-30b-3p, hsa-miR-30b-5p, hsa-miR-30c-1-3p,
hsa-miR-30c-2-3p, hsa-miR-30c-5p, hsa-miR-30d-5p, hsa-miR-30e-5p, hsa-miR-3124-3p, hsa-miR-320a-3p, hsa-miR-331-3p, hsa-miR-335-5p, hsa-miR-340-3p, hsa-miR-34a-5p, hsa-miR-34c-5p, hsa-miR-3609, hsa-miR-3619-5p, hsa-miR-3620-5p, hsa-miR-3622b-5p, hsa-miR-363-5p, hsa-miR-3646, hsa-miR-365a-3p, hsa-miR-3689a-3p, hsa-miR-3689b-3p, hsa-miR-3689c, hsa-miR-3689d, hsa-miR-3714, hsa-miR-379-3p, hsa-miR-380-3p,
hsa-miR-3925-3p, hsa-miR-410-3p, hsa-miR-411-3p, hsa-miR-421, hsa-miR-4253, hsa-miR-4266, hsa-miR-4277, hsa-miR-4279, hsa-miR-4310, hsa-miR-4328, hsa-miR-4436b-3p, hsa-miR-4458, hsa-miR-4468, hsa-miR-4483, hsa-miR-4495, hsa-miR-449a, hsa-miR-449b-5p, hsa-miR-4500, hsa-miR-455-5p, hsa-miR-4632-5p, hsa-miR-4639-5p, hsa-miR-4641, hsa-miR-4675, hsa-miR-4685-5p, hsa-miR-4695-5p,
hsa-miR-4701-5p, hsa-miR-4709-3p, hsa-miR-4711-5p, hsa-miR-4715-3p, hsa-miR-4728-5p, hsa-miR-4735-5p, hsa-miR-4741, hsa-miR-4753-3p, hsa-miR-4763-3p, hsa-miR-4768-5p, hsa-miR-4775, hsa-miR-4779, hsa-miR-4793-5p, hsa-miR-495-3p, hsa-miR-500b-3p, hsa-miR-5011-5p, hsa-miR-503-3p, hsa-miR-505-3p, hsa-miR-5087, hsa-miR-5092, hsa-miR-514a-3p, hsa-miR-514b-3p, hsa-miR-518a-5p, hsa-miR-5196-3p, hsa-miR-520g-3p,
hsa-miR-520h, hsa-miR-527, hsa-miR-541-3p, hsa-miR-548ah-5p, hsa-miR-5571-5p, hsa-miR-5680, hsa-miR-5688, hsa-miR-5692a, hsa-miR-580-5p, hsa-miR-581, hsa-miR-584-3p, hsa-miR-590-3p, hsa-miR-605-3p, hsa-miR-628-3p, hsa-miR-6510-5p, hsa-miR-6512-3p, hsa-miR-6515-3p, hsa-miR-654-5p, hsa-miR-6720-5p, hsa-miR-6735-5p, hsa-miR-6742-5p, hsa-miR-6745, hsa-miR-6748-5p, hsa-miR-6750-3p, hsa-miR-6756-5p,
hsa-miR-676-5p, hsa-miR-6766-5p, hsa-miR-6769a-5p, hsa-miR-6769b-5p, hsa-miR-6778-3p, hsa-miR-6779-5p, hsa-miR-6780a-5p, hsa-miR-6785-5p, hsa-miR-6787-3p, hsa-miR-6788-5p, hsa-miR-6799-5p, hsa-miR-6805-5p, hsa-miR-6807-5p, hsa-miR-6808-5p, hsa-miR-6814-5p, hsa-miR-6817-3p, hsa-miR-6823-5p, hsa-miR-6827-3p, hsa-miR-6829-5p, hsa-miR-6833-3p, hsa-miR-6837-5p, hsa-miR-6844, hsa-miR-6849-3p, hsa-miR-6851-5p, hsa-miR-6861-5p,
hsa-miR-6862-5p, hsa-miR-6873-3p, hsa-miR-6879-5p, hsa-miR-6883-5p, hsa-miR-6893-5p, hsa-miR-7-5p, hsa-miR-7106-5p, hsa-miR-7110-3p, hsa-miR-7157-5p, hsa-miR-7158-5p, hsa-miR-7159-5p, hsa-miR-744-5p, hsa-miR-761, hsa-miR-766-3p, hsa-miR-7843-5p, hsa-miR-8060, hsa-miR-8064, hsa-miR-8485, hsa-miR-887-5p, hsa-miR-9-5p, hsa-miR-92a-2-5p, hsa-miR-92a-3p, hsa-miR-92b-3p, hsa-miR-940, hsa-miR-95-5p,
hsa-miR-98-5p

microRNA set: kinase inhibitor activity (GO:0019210)
